Organism: Homo sapiens
Source: Enrichr library Jensen TISSUES
Set type: genes or proteins expressed in a tissue or cell type
Resource: http://tissues.jensenlab.org/

Genes (15):
AP5B1, ASIC3, BDNF, CALB1, CALB2, DECR1, GFAP, MARCHF7, NGFR, NT5C3A, NTRK2, PDYN, PHOX2A, SLC17A6, SLC52A3

Gene set: Cranial_nerve
